Disease: pulmonary venoocclusive disease 1
Species: Xenopus laevis
Database: Alliance of Genome Resources disease annotations
Description: A pulmonary venoocclusive disease that has material basis in heterozygous mutation in the BMPR2 gene on chromosome 2q33.
Identifier: DOID:0081268
Synonyms: pulmonary veno-occlusive disease 1; pulmonary venoocclusive disease 1, autosomal dominant; PVOD1
Parent terms: is a autosomal dominant disease; is a pulmonary venoocclusive disease
Evidence codes: IEA electronic annotation

Associated genes (2):
- bmpr2.L (bone morphogenetic protein receptor type II L homeolog): implicated via orthology, IEA based on BMPR2 (Hsa)
- bmpr2.S (bone morphogenetic protein receptor type II S homeolog): implicated via orthology, IEA based on BMPR2 (Hsa)
